Organism: Aspergillus nidulans FGSC A4
Source: Gene Ontology annotations
Aspect: biological process
Evidence codes: IBA biological aspect of ancestor; IEA electronic annotation; IEP expression pattern; IMP mutant phenotype

Genes annotated directly (6):
- ANIA_02180 (protein xprF): acts upstream of or within, IMP PMID:11102357; IMP PMID:17226029
- ANIA_02238 (putative DnaJ domain protein Psi): involved in, IEA
- ANIA_02731 (type I HSP40 co-chaperone YDJ1): involved in, IEA
- ANIA_04255 (hexokinase hxkC): acts upstream of or within, IMP PMID:17226029
- katG: acts upstream of or within, IEP PMID:11157957
- treB: acts upstream of or within, IMP PMID:10320571

Genes annotated directly: involved in, IBA (7):
acuK, ANIA_00953, ANIA_04639, ANIA_04876, ANIA_08796, ANIA_08836, ste20

Further genes annotated to more specific terms (38):
- cpcB (guanine nucleotide-binding protein subunit beta)
- prnC (1-pyrroline-5-carboxylate dehydrogenase prnC)
- sidC (nonribosomal siderophore peptide synthase SidC)
- prnD (protein prnD)
- ANIA_00439 (nitrogen permease regulating protein NPR2)
- ANIA_05889 (protein seh1)
- ANIA_01812 (protein jlbA)
- flbD (protein flbD)
- mirB (protein mirB)
- atg1 (serine/threonine protein kinase ATG1)
- ANIA_05708 (uncharacterized protein)
- atg8
- ANIA_11058 (uncharacterized protein)
- ANIA_05728 (protein stk22)
- kin28 (TFIIH complex serine/threonine-protein kinase subunit KIN28)
- ANIA_04080 (GTP-binding protein RBG1)
- ANIA_02278 (putative RSC complex subunit (Sth1))
- sodA
- catA (catalase catA)
- sidA
- ANIA_10734 (putative translational activator)
- ANIA_08701 (Mtc5p)
- atg5
- npr3
- ANIA_04315 (putative AAA family ATPase GCN20)
- mirC (siderophore transporter mirC)
- ANIA_06191 (GTP-binding protein)
- cpcC (serine/threonine-protein kinase gcn2)
- ANIA_05912 (Arf family GTPase ARL1)
- sod2 (superoxide dismutase sodB)
- ANIA_03646 (RWD domain-containing protein)
- ANIA_02244 (putative GTP binding protein (Gtp1))
- snf4 (AMP-activated serine/threonine-protein kinase regulatory subunit SNF4)
- ANIA_10213 (beclin 1)
- LSM4
- atg7
- psrA (putative general stress response phosphoprotein phosphatase Psr1/2)
- ANIA_07321 (protein hriA)

GO term: cellular response to starvation
Any process that results in a change in state or activity of a cell (in terms of movement, secretion, enzyme production, gene expression, etc.) as a result of deprivation of nourishment.
Identifier: GO:0009267
Parent terms: is a cellular response to nutrient levels; is a cellular response to stress; is a response to starvation
Child terms with annotated genes: cellular response to nitrogen starvation (8); cellular response to sulfate starvation (1); cellular response to iron ion starvation (7); cellular response to amino acid starvation (16); cellular response to zinc ion starvation (1); cellular response to glucose starvation (4); cellular response to potassium ion starvation (1); regulation of translational initiation in response to starvation (1)
